# ZNF33A (zinc finger protein 33A)

Organism: Homo sapiens
Source: ChEA3 tissue library, upper GI
Content: genes co-expressed with the factor in samples of this tissue

Co-expressed genes (300):
ZNF732, TSGA13, RP11-228G3.1, TCERG1L, RP11-187C18.3, ZNF648, RP11-26H16.1, SRMP2, AC003006.7, RP11-61G24.1, CTD-2282P23.1, HTR5A, SSX6P, MTND5P24, FAM27D1, RPL7P57, RPS15AP36, SLC9C2, NOL8P1, LRRC39, ATP6V1G1P7, HNRNPA1P43, RPL21P135, ZNF863P, RP11-567G24.1,
TTLL6, RPL18P13, SCML2P1, AC008522.1, CD8B, PDE6C, ZCWPW1, GAS2L2, SLC18A2, IGHVII-23-1, SREK1, GPR61, PHC1, RPL35AP15, CALCR, QRFPR, NCR1, GCNT2, CXADR, GNRH1, CEP85, SNTG2, RP11-195B21.3, MTREX, SFTPD,
LOC102723475, RPL21P42, ATP1B1P1, RP11-229A12.2, RPL19P18, CA8, CCDC66, SLAIN2, RGS22, RP11-309L24.4, RP11-115A15.2, CCNF, RP11-569A2.2, AC016712.2, ATP6V1C2, SNRPEP5, RP1, SLC25A31, GGA2, CTD-3105H18.14, CFAP100, PPP3R2, RP11-109L13.1, NAA16, CLCN2,
RPL7AP10, HSP90AA6P, ASCC1, ALG6, ZDHHC23, SPATA6, USP50, CTD-2013N17.1, AC104076.2, SON, RP11-460G11.2, OR1AB1P, PBOV1, RP11-346D6.4, CORO7, TDP2, RPL21P2, UQCRHL, TMEM237, RP1-95L4.4, OR7E101P, LRRC71, KCNRG, NAGS, RP11-153M3.1,
RAB6C-AS1, CCHCR1, NDC80, AC133965.1, TUBD1, SMIM21, RP5-824H1.1, CTC-559E9.2, RP11-629B11.4, TMEM143, OOEP, RP11-234B24.5, SUMO1P4, RP11-390F4.2, XX-CR54.1, PHB1P18, CTD-2561J22.2, MAP9, RIPK2, DNAH7, SLC7A2, CFAP70, CCNG1, ZNF215, HMGB2,
DRP2, MST1L, RP11-391L3.5, OR8B5P, RP11-569D9.5, TAF9, ARPIN, DNAI1, BARD1, SAPCD1, TMEM231, PDE7A, SPIN2A, TEX35, RAB33A, ARMC3, DLEC1, TNFSF4, ATP6V0E2, RP11-771F20.1, GPER1, USP34, GPSM2, RP11-211A18.2, UGT8,
CIB4, ZNF33B, TMEM59, SPAG6, TRIM60P19, SLC27A5, USF3, FAM169A, EFHC1, DNAAF1, TMEM151B, RPL21P108, CCDC17, RP11-481K16.2, RP11-23E10.4, ZNF493, AC026348.1, TMEM190, RP11-301M17.1, CYP4V2, PPIE, RP11-340I6.4, RP1-138B7.4, GAB3, TMEM174,
PRSS30P, RP11-690G19.4, HSPE1P25, ARMCX2, CFAP47, IDH2, ETFB, ACADL, HUNK, RP11-21M7.2, RPSAP27, HEPH, TCFL5, ZNF543, RP11-486M3.3, SMG9, LCN15, ALDH6A1, RP11-175P19.2, MTA3, THAP12P9, ALPK2, UBTD2, RP11-481N16.1, CFAP157,
NOSTRIN, DNAH10, HS2ST1, PI4K2B, IL16, MTMR3, NPM1P52, PSENEN, RPSAP15, DYNC2H1, ZNF454, DHPS, TCL1B, MXD3, BEST4, STOX2, PDCL3P4, KATNBL1P6, IFT27, YIPF7, RP11-313J2.1, TTC34, SAV1, ZNF859P, RPL7P58,
ARMCX7P, LURAP1, ZBBX, RPL7P12, ADGB, CTC-512J14.5, DLGAP1, LRRIQ1, RSPH10B, CFAP91, TCEANC2, DENND6B, RPSAP26, IFNAR1, RP13-580B18.1, HNRNPA1, RPSAP49, SPDYE8, HNRNPH2, JADE3, CTC-512J14.1, MRAP2, MSS51, IFITM9P, RP11-927P21.5,
RPS26P47, HSPE1P4, ODF2L, FBXO43, CIMIP2A, COL23A1, ATM, ICAM4, ERG28, PGAP1, CDC14A, SERINC5, CES1, RBMX2P3, POPDC2, SRP72, ERI1, NME5, FAM227A, CPLANE1, RP11-83M16.3, RPL35AP31, CDHR3, ADD3, TRIP11,
OR6K1P, RP11-247I13.3, ZNF621, GPC6, MAGED1, DCAF16, PPIL4, AKAP9, ANGEL1, RPS26P3, ZKSCAN1, CD164L2, HOXB6, SVIP, TPTE2P2, CYP2C9, RRN3, RPSAP9, HMGB1P20, BOLL, VASH1, ALAD, ZNF532, GPRIN2, CREB3L1
